# Bilobate gallbladder

Organism: Homo sapiens
Source: Human Phenotype Ontology gene annotations

The presence of a bilobed gallbladder, related to a duplication of the gallbladder primordium.

Genes with this phenotype in their diseases (2):
- B3GLCT (beta 3-glucosyltransferase): Peters plus syndrome (OMIM:261540)
- SC5D (sterol-C5-desaturase): lathosterolosis (OMIM:607330, 1/2)

Identifier: HP:0005608
Synonyms: Bilobed gallbladder; Double gallbladder; Gallbladder duplication; Gallbladder septated
Parent terms: is a Septate gallbladder
